Organism: Bos taurus
Source: Gene Ontology annotations
Aspect: molecular function
Evidence codes: IEA electronic annotation; ISS sequence or structural similarity

Genes annotated directly (1):
- ECHDC1 (ethylmalonyl-CoA decarboxylase 1): enables, IEA; ISS

GO term: methyl/ethyl malonyl-CoA decarboxylase activity
Catalysis of the reaction: (S)-methylmalonyl-CoA + H+ = CO2 + propanoyl-CoA or (2S)-ethylmalonyl-CoA + H+ = butanoyl-CoA + CO2.
Identifier: GO:0004492
Parent terms: is a carboxy-lyase activity
